Organism: Mus musculus
Source: DIANA-TarBase v9

Targets supported by HITS-CLIP (1):
- Ssh1 (slingshot protein phosphatase 1)

microRNA: mmu-miR-7a-1-3p
